GO term: retrograde trans-synaptic signaling by trans-synaptic protein complex
Species: Macaca mulatta
Database: Gene Ontology annotations
Description: Cell-cell signaling from postsynapse to presynapse, across the synaptic cleft, mediated by trans-synaptic protein complex.
Identifier: GO:0098942
Parent terms: is a retrograde trans-synaptic signaling; is a trans-synaptic signaling by trans-synaptic complex
Aspect: biological process
Evidence codes: IEA electronic annotation

Genes annotated directly (3):
- CADM1 (cell adhesion molecule 1): involved in, IEA
- DAG1 (dystroglycan 1): involved in, IEA
- TENM2 (teneurin transmembrane protein 2): involved in, IEA
